Organism: Gallus gallus
Source: miEAA, GO Annotations indirect mature

microRNAs (1):
gga-miR-221-3p

microRNA set: DNA-templated transcription (GO:0006351)
